Organelle biogenesis and maintenance
Rattus norvegicus, Reactome, Enrichment Map gene sets

Identifier: R-RNO-1852241.1
Note: members projected from human orthologs

Genes (202):
Acss2, Actr1a, Ahi1, Akap9, Alms1, Arf4, Arl13b, Arl3, Arl6, Asap1, Atat1, Atp5f1a, Atp5f1b, Atp5f1c, Atp5f1d, Atp5f1e, Atp5mc1, Atp5mc2, Atp5mc3, Atp5me, Atp5mf, Atp5mg, Atp5mk, Atp5pb, Atp5pd,
Atp5pf, Atp5po, B9d1, B9d2, Bbs1, Bbs2, Bbs4, Bbs5, Bbs7, Bbs9, C2cd3, Cc2d2a, Ccp110, Cdk1, Cdk5rap2, Cep131, Cep135, Cep152, Cep162, Cep164, Cep192, Cep250, Cep290, Cep41, Cep43,
Cep57, Cep63, Cep70, Cep72, Cep76, Cep78, Cep83, Cep89, Cep97, Cetn2, Ckap5, Clasp1, Cnga2, Cnga4, Cngb1, Cpap, Csnk1d, Csnk1e, Cycs, Cycsl2, Cycsl3, Dctn1, Dctn2, Dctn3l1, Dmac2l,
Dync1h1, Dync1i2, Dync2h1, Dync2i1, Dync2i2, Dync2li1, Dynll1, Dynll2, Dynlrb1, Dynlrb2, Dynlt2, Dynlt5, Exoc1, Exoc2, Exoc3, Exoc4, Exoc5, Exoc6, Exoc7, Exoc8, Fbf1, Gabpa, Gabpb1, Gbf1, Glud1,
Haus1, Haus4, Haus5, Haus6, Haus7, Haus8, Hsp90aa1, Idh2, Ift122, Ift140, Ift172, Ift20, Ift22, Ift25, Ift27, Ift38, Ift43, Ift46, Ift52, Ift54, Ift56, Ift57, Ift70a1, Ift70a2, Ift70b,
Ift74, Ift80, Ift81, Ift88, Inpp5e, Iqcb1, Kif17, Kif24, Kif3a, Kif3b, Kif3c, Kifap3, Lztfl1, Mapre1, Mark4, Mchr1, Mks1, mt-Atp6, mt-Atp8, Nde1, Nedd1, Nek2l1, Ninl, Nphp1, Nphp3,
Nphp4, Odf2, Ofd1, Pafah1b1, Pcm1, Pcnt, Pde6d, Pkd1, Pkd2, Plk1, Plk4, Ppp2r1a, Prkaca, Prkar2b, Rab11a, Rab3ip, Rab8a, Rho, Rp2, Rpgrip1l, Sclt1, Sdccag8, Septin2, Sfi1, Sirt3,
Sirt4, Sirt5, Smo, Sod2, Ssna1, Sstr3, Tctn1, Tctn2, Tctn3, Tmem216, Tmem67, Tnpo1, Trip11, Ttbk2, Ttc21b, Ttc8, Tuba1a, Tuba4a, Tubb4a, Tubb4b, Tubb5, Tubg1, Unc119b, Wdr19, Wdr35,
Ywhae, Ywhag
